Abnormal Limb Bud Morphology (MP:0005650)
Mus musculus, Enrichr library KOMP2 Mouse Phenotypes 2022

Set type: genes associated with a phenotype
Resource: https://www.mousephenotype.org/

Genes (17):
- Alg10 (ALG10 alpha-1,2-glucosyltransferase)
- Arid3a (AT-rich interaction domain 3A)
- Bloc1s2 (biogenesis of lysosomal organelles complex-1, subunit 2)
- Cox7c (cytochrome c oxidase subunit 7C)
- Dnajc16 (DnaJ heat shock protein family (Hsp40) member C16)
- Lrp1 (low density lipoprotein receptor-related protein 1)
- Myo18a (myosin XVIIIA)
- Pcsk5 (proprotein convertase subtilisin/kexin type 5)
- Piezo1 (piezo-type mechanosensitive ion channel component 1)
- Pigq (phosphatidylinositol glycan anchor biosynthesis, class Q)
- Rab34 (RAB34, member RAS oncogene family)
- Rexo1 (REX1, RNA exonuclease 1)
- St14 (suppression of tumorigenicity 14 (colon carcinoma))
- Sufu (SUFU negative regulator of hedgehog signaling)
- Tmem132a (transmembrane protein 132A)
- Togaram1 (TOG array regulator of axonemal microtubules 1)
- Ube2f (ubiquitin-conjugating enzyme E2F (putative))
